# MP_DISSOCIATED_HEPATOCYTES

Organism: Mus musculus
Source: MSigDB 2026.2.Mm, Mammalian Phenotype Ontology

disorganization of cohesive hepatocyte structure

Members (5):
- Hgf (hepatocyte growth factor)
- Ikbkb (inhibitor of kappaB kinase beta)
- Jun (Jun proto-oncogene, AP-1 transcription factor subunit)
- Pkd1 (polycystin 1, transient receptor potential channel interacting)
- Rb1cc1 (RB1-inducible coiled-coil 1)

Exact source: MP:0000608
